ribose 1-dehydrogenase (NADP+) activity
Bos taurus, Gene Ontology annotations

Catalysis of the reaction: H2O + NADP+ + ribofuranose = D-ribonate + 2 H+ + NADPH.

Identifier: GO:0050259
Parent terms: is a oxidoreductase activity, acting on the CH-OH group of donors, NAD or NADP as acceptor
Aspect: molecular function
Evidence codes: IEA electronic annotation; ISS sequence or structural similarity

Genes annotated directly (1):
- DHDH (dihydrodiol dehydrogenase): enables, IEA; ISS
